Organism: Bos taurus
Source: Gene Ontology annotations
Aspect: biological process
Evidence codes: IBA biological aspect of ancestor; IEA electronic annotation; ISS sequence or structural similarity

Genes annotated directly (3):
- PSIP1 (PC4 and SFRS1 interacting protein 1): involved in, ISS
- SRSF1 (serine and arginine rich splicing factor 1): involved in, ISS
- SNRPC (small nuclear ribonucleoprotein polypeptide C): involved in, IEA; IBA

Genes annotated directly: involved in, IEA (4):
- Bos taurus (cattle) U1 spliceosomal RNA (ENSBTAG00000044742.2)
- Bos taurus (cattle) U1 spliceosomal RNA (ENSBTAG00000045364.2)
- Bos taurus (cattle) U1 spliceosomal RNA (ENSBTAG00000064858.1)
- SRSF12 (serine and arginine rich splicing factor 12)

Complexes and other annotated entities (2):
- lncRNA (ENSBTAG00000061774.1): involved in, IEA
- lncRNA (ENSBTAG00000063660.1): involved in, IEA

GO term: mRNA 5'-splice site recognition
Recognition of the intron 5'-splice site by components of the assembling spliceosome.
Identifier: GO:0000395
Synonyms: nuclear mRNA 5' splice site recognition; nuclear mRNA 5'-splice site recognition
Parent terms: is a mRNA splice site recognition; part of mRNA cis splicing, via spliceosome
